# alexithymia

Organism: Rattus norvegicus
Source: Rat Genome Database disease ontology annotations
Evidence codes: ISO sequence orthology

An agnosia that is a deficiency in understanding, processing, or describing emotions.

Genes annotated directly (2):
- Ankk1 (ankyrin repeat and kinase domain containing 1): ISO PMID:22728571
- Slc6a4 (solute carrier family 6 member 4): susceptibility, ISO PMID:26609890

Identifier: DOID:0060131
Parent terms: is a agnosia
